# premature neuronal precursor differentiation

Organism: Mus musculus (genes given as human orthologs)
Source: Harmonizome dataset MPO Gene-Phenotype Associations
Set type: phenotype
Association: gene-phenotype associations from phenotyping studies of knockout mice
Measurement: association by various assays depending on phenotype

earlier than normal transformation of neuronal precursor cells into neurons (Mammalian Phenotype Ontology, MP_0003424)

Genes (7):
IGF2BP1, PTBP2, ID4, PSEN1, CFL1, ID2, MIB1

Link: http://www.informatics.jax.org/searches/Phat.cgi?id=MP:0003424
